microRNA set: dipeptide import across plasma membrane (GO:0140206)
Species: Mus musculus
Database: miEAA, GO Annotations indirect mature

microRNAs (51):
mmu-miR-10a-5p, mmu-miR-1195, mmu-miR-1264-3p, mmu-miR-344d-3p, mmu-miR-466i-3p, mmu-miR-1192, mmu-miR-425-5p, mmu-miR-804, mmu-miR-362-3p, mmu-miR-181a-5p, mmu-miR-669m-3p, mmu-miR-511-3p, mmu-miR-344e-3p, mmu-miR-5135, mmu-miR-24-3p, mmu-miR-706, mmu-let-7b-5p, mmu-miR-342-3p, mmu-miR-466l-3p, mmu-miR-298-5p, mmu-miR-466d-3p, mmu-miR-301b-3p, mmu-miR-377-3p, mmu-miR-760-5p, mmu-miR-5108,
mmu-miR-875-5p, mmu-miR-149-5p, mmu-miR-466n-3p, mmu-miR-1934-5p, mmu-miR-139-5p, mmu-miR-759, mmu-miR-3105-5p, mmu-miR-467g, mmu-miR-124-3p, mmu-miR-329-3p, mmu-miR-665-3p, mmu-miR-362-5p, mmu-miR-875-3p, mmu-miR-709, mmu-miR-340-5p, mmu-miR-3089-5p, mmu-miR-10b-5p, mmu-miR-410-3p, mmu-miR-1199-5p, mmu-miR-297b-3p, mmu-miR-466e-3p, mmu-miR-466a-3p, mmu-miR-339-5p, mmu-miR-3082-5p, mmu-miR-30e-5p,
mmu-miR-495-3p
